GO term: negative regulation of endodermal cell differentiation
Species: Gallus gallus
Database: Gene Ontology annotations
Description: Any process that stops, prevents or reduces the frequency, rate or extent of endodermal cell differentiation.
Identifier: GO:1903225
Synonyms: down regulation of endoderm cell differentiation; down regulation of endodermal cell differentiation; down-regulation of endoderm cell differentiation; down-regulation of endodermal cell differentiation; downregulation of endoderm cell differentiation; downregulation of endodermal cell differentiation
Parent terms: is a negative regulation of cell differentiation; is a regulation of endodermal cell differentiation
Regulates: negatively regulates endodermal cell differentiation
Aspect: biological process
Evidence codes: IEA electronic annotation

Genes annotated directly (1):
- COL5A1 (collagen type V alpha 1 chain): involved in, IEA
